Organism: Homo sapiens
Source: DisGeNET, curated associations
Class: Neoplastic Process

Associated genes (42):
- CCND1 (cyclin D1): score 0.70; CTD, ORPHANET; 1 papers
- FGFR3 (fibroblast growth factor receptor 3): score 0.70; CGI, CTD; 1 papers
- CRBN (cereblon): score 0.60; CGI, CTD; 1 papers
- BRAF (B-Raf proto-oncogene, serine/threonine kinase): score 0.50; CGI; 0 papers
- CDKN2A (cyclin dependent kinase inhibitor 2A): score 0.50; CTD; 1 papers
- IRF4 (interferon regulatory factor 4): score 0.50; CTD; 1 papers
- KRAS (KRas proto-oncogene, GTPase): score 0.50; CGI; 0 papers
- NRAS (NRAS proto-oncogene, GTPase): score 0.50; CGI; 0 papers
- TNFRSF13B (TNF receptor superfamily member 13B): score 0.45; CTD; 1 papers
- CBX7 (chromobox 7): score 0.42; CTD; 1 papers
- LIG4 (DNA ligase 4): score 0.41; CTD; 0 papers
- BCL2 (BCL2 apoptosis regulator): score 0.40; CTD; 1 papers
- CSF3 (colony stimulating factor 3): score 0.40; CTD; 2 papers
- IL6 (interleukin 6): score 0.40; CTD; 3 papers
- MCL1 (MCL1 apoptosis regulator, BCL2 family member): score 0.40; CTD; 1 papers
- MUC1 (mucin 1, cell surface associated): score 0.40; CTD; 1 papers
- MYC (MYC proto-oncogene, bHLH transcription factor): score 0.40; CGI; 0 papers
- ULK4 (unc-51 like kinase 4): score 0.40; CTD; 1 papers
- PSORS1C2 (psoriasis susceptibility 1 candidate 2): score 0.40; CTD; 1 papers
- PARP1 (poly(ADP-ribose) polymerase 1): score 0.38; CTD; 1 papers
- CCL2 (C-C motif chemokine ligand 2): score 0.37; CTD; 1 papers
- MIR19A (microRNA 19a): score 0.37; CTD; 1 papers
- BCL2L1 (BCL2 like 1): score 0.36; CTD; 1 papers
- NQO1 (NAD(P)H quinone dehydrogenase 1): score 0.35; CTD; 1 papers
- GSTT1 (glutathione S-transferase theta 1): score 0.35; CTD; 1 papers
- PTHLH (parathyroid hormone like hormone): score 0.35; CTD; 1 papers
- CD86 (CD86 molecule): score 0.34; CTD; 1 papers
- CDKN2C (cyclin dependent kinase inhibitor 2C): score 0.34; CGI; 0 papers
- BNIP3 (BCL2 interacting protein 3): score 0.33; CTD; 1 papers
- EPHX1 (epoxide hydrolase 1): score 0.33; CTD; 1 papers
- HLA-A (major histocompatibility complex, class I, A): score 0.33; CTD; 1 papers
- HSPB1 (heat shock protein family B (small) member 1): score 0.33; CTD; 1 papers
- BIRC3 (baculoviral IAP repeat containing 3): score 0.32; CGI; 0 papers
- CSF2 (colony stimulating factor 2): score 0.32; CTD; 3 papers
- SOD2 (superoxide dismutase 2): score 0.32; CTD; 1 papers
- SPARC (secreted protein acidic and cysteine rich): score 0.32; CTD; 1 papers
- KDM6A (lysine demethylase 6A): score 0.32; CGI; 0 papers
- PRAME (PRAME nuclear receptor transcriptional regulator): score 0.32; CTD; 1 papers
- IFNA2 (interferon alpha 2): score 0.31; CTD; 3 papers
- NUAK1 (NUAK family kinase 1): score 0.31; CTD; 1 papers
- MIR92A1 (microRNA 92a-1): score 0.31; CTD; 1 papers
- BTG1 (BTG anti-proliferation factor 1): score 0.30; CTD; 1 papers

Disease: Multiple Myeloma
UMLS: C0026764
